MP_ABNORMAL_GLAND_PHYSIOLOGY
Mus musculus, MSigDB 2026.2.Mm, Mammalian Phenotype Ontology

any functional anomaly of an organ that functions as a secretory or excretory organ

Exact source: MP:0002164

Members (671):
1700016L21Rik 4930590J08Rik 4931414P19Rik Aanat Abca5 Abcc8 Abhd2 Abhd6 Ace Acer1 Acsbg1 Adgra1 Adipoq Adra1b Afap1 Afmid Agap2 Ahcyl1 Ahr Aire Akap12 Akap5 Aldh1b1 Alk Alx3
Ank2 Ankrd31 Anxa1 Anxa7 Apoe Aqp12 Aqp5 Aqp7 Aqp8 Areg Arfgef3 Arid4a Arnt2 Asb17 Asmt Atcay Atf4 Atp7b Atr Atxn2 Awat1 Awat2 B2m B4galt1 Bad
Baz1a Bbs2 Bbs4 Bcl11b Bcl2 Bcl2l11 Bhlha15 Birc6 Bmal1 Bmi1 Braf Brca1 Bsx Btbd18 Btn1a1 C1qtnf5 C1qtnf9 C2cd5 Cacna1c Cacna1d Cacna1e Cacna2d2 Cacnb4 Cadm1 Cadps
Cadps2 Capn10 Cartpt Casp9 Cav1 Cbx4 Ccdc38 Ccdc80 Cck Cckar Ccl21a Ccnd1 Ccne1 Ccnt1 Ccpg1 Ccr7 Cd247 Cd36 Cd38 Cdc73 Cdk6 Cdkal1 Cdkn1a Cdkn1b Cdo1
Ceacam2 Cebpb Cebpd Cel Cep63 Cers4 Cfap61 Cftr Cga Chd7 Chga Chgb Chrm3 Chrm5 Chst8 Chuk Cidea Ciita Cisd2 CK137956 Clcn2 Clec4a2 Clock Clpp Col5a3
Cops6 Coro1a Cpa1 Cpeb3 Crh Cry1 Crybb2 Csf1 Csf1r Csn1s1 Csn3 Ctla4 Ctrb1 Ctrc Ctrl Ctsb Ctsl Ctss Cuzd1 Cyb5r4 Cyp11a1 Cyp19a1 Cyp7b1 Cyrib Dach1
Dbh Ddit4l Ddo Ddr1 Dgat1 Dhtkd1 Dio1 Dnmt3b Dpp4 Drd2 Drd5 Dtx1 Duox2 E2f1 Eaf2 Eda Edn2 Efna5 Egfr Egln3 Egr1 Eif2ak3 Eif2s1 Elac2 Elf5
Elovl3 Erbb3 Ero1b Esr1 Esr2 Ets1 F2rl1 Fa2h Fads2 Faim Fam20c Fam3b Fanca Far2 Fas Fcgr2b Fem1b Ffar1 Ffar4 Fgf10 Fhl2 Figla Fkbp1b Flicr Foxa1
Foxb1 Foxc1 Foxl2 Foxo3 Foxp3 Foxs1 Frey1 Fshr Fut1 Fyn Fzd4 G0s2 Gad2 Gal Galnt3 Gast Gata4 Gc Gcgr Gck Gclm Gcm2 Gem Gfra4 Ggnbp2
Ghr Ghrhr Ghrl Gipr Gja1 Gjd2 Gk Gk5 Glis3 Gm2044 Gnao1 Gnrh1 Gnrhr Gpat4 Gpd2 Gper1 Gpr142 Gpr27 Gpr68 Grem2 Grk5 Gsx1 Gt(ROSA)26Sor Gusb H2-Ab1
H3f4 Hadh Hhip Hint2 Hipk3 Hmga1 Hnf1a Hnf1b Homer1 Homer2 Hoxb13 Hoxc6 Hpn Hprt1 Hr Hs3st3a1 Hs3st3b1 Hsd3b6 Hsf2 Htr3a Icos Id2 Id3 Ide Ifng
Ift88 Igfbp7 Ighm Igsf1 Ikzf1 Il12rb2 Il15ra Il1rl1 Il2 Il21r Il2ra Il2rg Il33 Il4 Il6 Il6st Ilrun Ing1 Inha Inhbb Ins2 Insm1 Insr Irak3 Irs1
Irs2 Isl1 Itpkb Itpr1 Itpr2 Itsn1 Kalrn Kash5 Kcnb1 Kcnh6 Kcnj11 Kcnk16 Kif18a Kif1c Kl Klf13 Kmt2b Knstrn Kpna6 Krt10 Lama2 Lao1 Lat Lck Lcn2
Lcp2 Ldhc Lep Lepr Lgals3 Lgr4 Lhb Lhcgr Lhx3 Lhx8 Lif Lig1 Lpin1 Lpo Lrp5 Lrpap1 Lrrc26 Lrrc8a Lrrk2 Ly6e Mafa Manf Map2k6 Map3k14 Mapk13
Mapk14 Mapk8 Mark2 Mast4 Mbd2 Mc5r Mcm9 Mdm2 Mdm4 Med1 Mei4 Meiob Melk Men1 Mertk Mex3b Mfge8 Mir184 Mir193b Mir216a Mir216b Mir217 Mir31 Mir375 Mnx1
Morn2 Mpc2 Mpg Mpzl3 Mrtfa Mtus1 Myd88 Myrip Myt1 Nampt Ncor1 Ndufa13 Neat1 Neurl1a Neurod1 Nfatc2 Nfe2l2 Nfkb2 Nfkbid Nfkbiz Nhej1 Nkx2-1 Nkx2-2 Nkx3-1 Nkx6-1
Nlrp1a Nme1 Nnat Nnt Nog Nos2 Nos3 Npc1 Npffr1 Npr1 Nr0b2 Nr1h3 Nr2c2 Nr3c1 Nrtn Ntrk1 Ntrk2 Oas2 Oprk1 Oprm1 Or12d17 Orai1 Otx1 Oxt Oxtr
P2ry14 Parl Pask Paupar Pax4 Pax6 Pbx1 Pcsk1 Pcsk2 Pdcd1lg2 Pde3b Pdx1 Pdzd2 Perp Pfkm Pfn4 Pgr Phex Phpt1 Pias2 Pik3cb Pik3r1 Pip4k2c Pithd1 Pkd1
Pla2g10 Pla2g4a Pld6 Plg Plgrkt Plin2 Pnp Polb Pole3 Polg Pou1f1 Ppia Ppm1d Pramel1 Prf1 Prkaa1 Prkaa2 Prkag2 Prkcd Prkdc Prl Prl3c1 Prlr Prop1 Prss3b
Ptgfr Ptgs2 Ptpn2 Ptpn22 Ptpn6 Ptprc Ptprf Ptprn Pts Pttg1 Pxmp2 Pygo2 Pzp Rab37 Rai1 Rap1gds1 Rapgef3 Rapgef4 Rarres2 Rasgrf1 Rb1 Rbm4 Rcan1 Reg1 Relb
Rims2 Ripk1 Ripk3 Ripply3 Rnf138 Rnf213 Rnf216 Rnf8 Robo1 Rorc Rph3al Rpl13a Rpl39l Rps27l Rps6 Rps6kb1 Rragc Rspo1 Runx1 Runx2 Rxfp1 Safb Samd4 Scarb1 Scd1
Scg3 Scrib Sec16a Sec23b Sec61a1 Sell Serpine2 Serpini2 Sertad1 Sgms1 Sgpp2 Sidt2 Sirt1 Six1 Skil Slc12a2 Slc14a1 Slc17a9 Slc23a2 Slc26a6 Slc26a7 Slc2a4 Slc30a10 Slc30a2 Slc30a4
Slc30a8 Slc33a1 Slc39a5 Slc39a8 Slc5a8 Slc6a3 Slc8a1 Slc9a1 Slc9b2 Smad3 Snap25 Snapin Socs1 Sod1 Sohlh2 Sox4 Sphkap Spidr Spink1 Spocd1 Spop Sprn Sstr5 St14 St6galnac1
Stat3 Stat4 Stat5a Stat5b Stat6 Stk38 Stub1 Stxbp3 Sun1 Swsap1 Sycn Syt1 Sytl1 Sytl4 Taf4b Tbpl2 Tcirg1 Tet1 Tfap2a Tfcp2l1 Tgfb1 Tgfb2 Tgfbi Thbs1 Thra
Thrb Thrsp Timp3 Tiparp Tk1 Tle4 Tlr2 Tlr3 Tlr5 Tlr7 Tmco1 Tmem109 Tmem249 Tmprss2 Tnf Tnfrsf11a Tnfrsf1b Tnfrsf9 Tnfsf11 Top3b Tpcn2 Tpo Tpst2 Traf2 Traf3ip2
Trex1 Trh Trhr Trib3 Trim21 Trp53 Trp73 Trpc1 Tsga8 Tshr Ttc39aos1 Ttll9 Tulp2 Twsg1 Ubr1 Uchl1 Ucn3 Unc13a Unc93b1 Uox Upk1a Usp4 Vamp4 Vamp8 Vav2
Vdr Vgf Vip Was Wdr13 Wfdc15a Wfs1 Wnt4 Wt1 Wwox Xcl1 Xdh Xiap Xpo4 Zap70 Zdhhc21 Zfp14 Zfp157 Zglp1 Zmym2 Zswim7
